# GO0005658 alpha dna polymerase:primase complex

Organism: Homo sapiens
Source: miEAA, miRWalk GO mature

microRNAs (18):
hsa-let-7b-5p, hsa-miR-1-3p, hsa-miR-124-3p, hsa-miR-1260b, hsa-miR-15a-5p, hsa-miR-16-5p, hsa-miR-192-5p, hsa-miR-193b-3p, hsa-miR-197-3p, hsa-miR-215-5p, hsa-miR-222-3p, hsa-miR-24-3p, hsa-miR-26b-5p, hsa-miR-30a-5p, hsa-miR-34a-5p, hsa-miR-92a-3p, hsa-miR-93-3p, hsa-miR-99b-5p
